Organism: Homo sapiens
Source: miEAA, GO Annotations indirect mature

microRNAs (290):
hsa-let-7a-2-3p, hsa-let-7a-3p, hsa-let-7b-3p, hsa-let-7b-5p, hsa-let-7f-1-3p, hsa-let-7f-2-3p, hsa-let-7g-3p, hsa-miR-106a-5p, hsa-miR-106b-5p, hsa-miR-1185-1-3p, hsa-miR-1185-2-3p, hsa-miR-1185-5p, hsa-miR-1206, hsa-miR-122b-3p, hsa-miR-122b-5p, hsa-miR-124-3p, hsa-miR-125a-5p, hsa-miR-125b-5p, hsa-miR-1260b, hsa-miR-1265, hsa-miR-1267, hsa-miR-127-5p, hsa-miR-128-3p, hsa-miR-1288-5p, hsa-miR-129-5p,
hsa-miR-1303, hsa-miR-130b-3p, hsa-miR-134-5p, hsa-miR-1343-5p, hsa-miR-142-3p, hsa-miR-142-5p, hsa-miR-148a-3p, hsa-miR-148a-5p, hsa-miR-148b-3p, hsa-miR-148b-5p, hsa-miR-149-3p, hsa-miR-152-3p, hsa-miR-153-3p, hsa-miR-155-5p, hsa-miR-16-1-3p, hsa-miR-16-2-3p, hsa-miR-17-5p, hsa-miR-181a-5p, hsa-miR-182-5p, hsa-miR-1827, hsa-miR-186-3p, hsa-miR-187-5p, hsa-miR-1909-5p, hsa-miR-190a-5p, hsa-miR-1910-3p,
hsa-miR-192-5p, hsa-miR-194-5p, hsa-miR-195-3p, hsa-miR-196a-5p, hsa-miR-196b-5p, hsa-miR-19a-3p, hsa-miR-19b-3p, hsa-miR-200b-3p, hsa-miR-200c-3p, hsa-miR-203a-3p, hsa-miR-203a-5p, hsa-miR-205-3p, hsa-miR-20a-5p, hsa-miR-20b-5p, hsa-miR-21-3p, hsa-miR-2117, hsa-miR-215-5p, hsa-miR-216a-3p, hsa-miR-217-5p, hsa-miR-218-5p, hsa-miR-219b-5p, hsa-miR-221-3p, hsa-miR-221-5p, hsa-miR-222-3p, hsa-miR-2355-5p,
hsa-miR-24-3p, hsa-miR-26a-5p, hsa-miR-26b-3p, hsa-miR-26b-5p, hsa-miR-27a-3p, hsa-miR-27b-3p, hsa-miR-29a-3p, hsa-miR-29a-5p, hsa-miR-29b-3p, hsa-miR-29c-3p, hsa-miR-302a-3p, hsa-miR-302b-3p, hsa-miR-302c-3p, hsa-miR-302c-5p, hsa-miR-302d-3p, hsa-miR-302e, hsa-miR-302f, hsa-miR-30a-3p, hsa-miR-30d-3p, hsa-miR-30e-3p, hsa-miR-3118, hsa-miR-3121-3p, hsa-miR-3140-3p, hsa-miR-3147, hsa-miR-3148,
hsa-miR-3150a-3p, hsa-miR-3168, hsa-miR-3175, hsa-miR-3177-5p, hsa-miR-3192-3p, hsa-miR-323a-3p, hsa-miR-329-5p, hsa-miR-331-3p, hsa-miR-335-3p, hsa-miR-335-5p, hsa-miR-33b-3p, hsa-miR-34a-3p, hsa-miR-34a-5p, hsa-miR-34c-5p, hsa-miR-3605-5p, hsa-miR-3606-3p, hsa-miR-3609, hsa-miR-3616-3p, hsa-miR-3617-3p, hsa-miR-3646, hsa-miR-3658, hsa-miR-3664-5p, hsa-miR-367-5p, hsa-miR-3679-5p, hsa-miR-3681-3p,
hsa-miR-372-3p, hsa-miR-373-3p, hsa-miR-3912-5p, hsa-miR-3920, hsa-miR-3927-3p, hsa-miR-3928-5p, hsa-miR-3942-3p, hsa-miR-4251, hsa-miR-4255, hsa-miR-4273, hsa-miR-4276, hsa-miR-4282, hsa-miR-4287, hsa-miR-429, hsa-miR-4310, hsa-miR-4319, hsa-miR-4324, hsa-miR-4327, hsa-miR-4418, hsa-miR-4423-5p, hsa-miR-4436b-3p, hsa-miR-4463, hsa-miR-4464, hsa-miR-448, hsa-miR-449a,
hsa-miR-449b-5p, hsa-miR-4506, hsa-miR-451a, hsa-miR-452-5p, hsa-miR-4522, hsa-miR-455-5p, hsa-miR-4632-5p, hsa-miR-4635, hsa-miR-4650-3p, hsa-miR-4652-3p, hsa-miR-4659a-3p, hsa-miR-4659b-3p, hsa-miR-4667-5p, hsa-miR-4672, hsa-miR-4676-3p, hsa-miR-4685-3p, hsa-miR-4700-3p, hsa-miR-4700-5p, hsa-miR-4719, hsa-miR-4720-3p, hsa-miR-4725-5p, hsa-miR-4728-5p, hsa-miR-4729, hsa-miR-4731-3p, hsa-miR-4742-5p,
hsa-miR-4743-3p, hsa-miR-4748, hsa-miR-4750-3p, hsa-miR-4753-3p, hsa-miR-4761-3p, hsa-miR-4762-3p, hsa-miR-4762-5p, hsa-miR-4789-5p, hsa-miR-4793-3p, hsa-miR-4794, hsa-miR-4796-3p, hsa-miR-4801, hsa-miR-4804-3p, hsa-miR-493-3p, hsa-miR-495-3p, hsa-miR-5088-3p, hsa-miR-509-3-5p, hsa-miR-509-5p, hsa-miR-513a-3p, hsa-miR-513c-3p, hsa-miR-515-3p, hsa-miR-5190, hsa-miR-5191, hsa-miR-519d-3p, hsa-miR-519e-3p,
hsa-miR-520a-3p, hsa-miR-520b-3p, hsa-miR-520c-3p, hsa-miR-520d-3p, hsa-miR-520e-3p, hsa-miR-520f-3p, hsa-miR-520g-5p, hsa-miR-526b-3p, hsa-miR-526b-5p, hsa-miR-548ac, hsa-miR-548ae-3p, hsa-miR-548ag, hsa-miR-548ah-3p, hsa-miR-548ah-5p, hsa-miR-548ai, hsa-miR-548aj-3p, hsa-miR-548am-3p, hsa-miR-548aq-3p, hsa-miR-548ba, hsa-miR-548bb-3p, hsa-miR-548d-3p, hsa-miR-548h-3p, hsa-miR-548j-3p, hsa-miR-548m, hsa-miR-548v,
hsa-miR-548x-3p, hsa-miR-548z, hsa-miR-552-5p, hsa-miR-5581-3p, hsa-miR-5584-3p, hsa-miR-5590-3p, hsa-miR-561-3p, hsa-miR-5682, hsa-miR-5688, hsa-miR-5694, hsa-miR-5696, hsa-miR-570-5p, hsa-miR-5701, hsa-miR-580-3p, hsa-miR-585-5p, hsa-miR-590-3p, hsa-miR-6069, hsa-miR-633, hsa-miR-6501-5p, hsa-miR-651-3p, hsa-miR-6511a-5p, hsa-miR-6516-3p, hsa-miR-664a-5p, hsa-miR-6734-3p, hsa-miR-6735-5p,
hsa-miR-6763-5p, hsa-miR-6768-5p, hsa-miR-6785-5p, hsa-miR-6793-3p, hsa-miR-6806-3p, hsa-miR-6807-3p, hsa-miR-6809-3p, hsa-miR-6814-5p, hsa-miR-6825-5p, hsa-miR-6831-5p, hsa-miR-6850-5p, hsa-miR-6853-3p, hsa-miR-6866-5p, hsa-miR-6871-3p, hsa-miR-6874-3p, hsa-miR-6875-3p, hsa-miR-6879-5p, hsa-miR-6882-5p, hsa-miR-6883-5p, hsa-miR-6885-3p, hsa-miR-7-1-3p, hsa-miR-7-2-3p, hsa-miR-7151-5p, hsa-miR-7156-5p, hsa-miR-7157-5p,
hsa-miR-744-3p, hsa-miR-767-5p, hsa-miR-7843-5p, hsa-miR-7852-3p, hsa-miR-802, hsa-miR-8060, hsa-miR-8089, hsa-miR-877-5p, hsa-miR-892b, hsa-miR-892c-3p, hsa-miR-93-5p, hsa-miR-939-5p, hsa-miR-96-5p, hsa-miR-98-3p, hsa-miR-98-5p

microRNA set: autophagic cell death (GO:0048102)
